negative regulation of UDP-glucose catabolic process (GO:0010905)
Homo sapiens, miEAA, GO Annotations indirect mature

microRNAs (4):
hsa-let-7b-5p, hsa-let-7c-5p, hsa-miR-149-5p, hsa-miR-744-5p
